Disease: Peters plus syndrome
Species: Caenorhabditis elegans
Database: Alliance of Genome Resources disease annotations
Description: A syndrome that is characterized by anterior chamber eye anomalies, short limbs with broad distal extremities, characteristic facial features, cleft lip/palate, and variable developmental delay/intellectual disability.
Identifier: DOID:0080201
Synonyms: Krause-Kivlin syndrome; Krause-Van Schooneveld-Kivlin syndrome; Peters anomaly-short limb dwarfism syndrome; Peters anomaly with short limb dwarfism
Parent terms: is a Peters anomaly; is a syndrome; is a Growth Disorders; is a Congenital Limb Deformities; is a cleft lip
Evidence codes: IEA electronic annotation

Associated genes (1):
- ZC250.2 (N-acetylgalactosaminide beta-1,3-galactosyltransferase): implicated via orthology, IEA based on B3GLCT (Hsa), B3glct (Mmu)
